secondary active sulfate transmembrane transporter activity
Saccharomyces cerevisiae S288C, Gene Ontology annotations

Enables the secondary active transfer of sulfate from one side of a membrane to the other. Secondary active transport is the transfer of a solute across a membrane, up its concentration gradient. The transporter binds the solute and undergoes a series of conformational changes. Transport works equally well in either direction and is driven by a chemiosmotic source of energy. Secondary active transporters include symporters and antiporters.

Identifier: GO:0008271
Synonyms: secondary active sulphate transmembrane transporter activity; sulphate porter activity
Parent terms: is a sulfate transmembrane transporter activity; is a secondary active transmembrane transporter activity
Aspect: molecular function
Evidence codes: IEA electronic annotation

Genes annotated directly (3):
- YPR003C (uncharacterized protein): enables, IEA
- SUL1 (sulfate permease): enables, IEA
- SUL2 (sulfate permease): enables, IEA
